Organism: Homo sapiens
Source: Enrichr library Orphanet Augmented 2021
Set type: genes associated with a disease
Resource: http://www.orphadata.org/

Genes (101):
- AHCTF1 (AT-hook containing transcription factor 1)
- AIDA (axin interactor, dorsalization associated)
- ANKIB1 (ankyrin repeat and IBR domain containing 1)
- AP2B1 (adaptor related protein complex 2 subunit beta 1)
- AP3M1 (adaptor related protein complex 3 subunit mu 1)
- API5 (apoptosis inhibitor 5)
- ARCN1 (archain 1 coat protein complex I subunit delta)
- ATP11C (ATPase phospholipid transporting 11C (ATP11C blood group))
- BBS10 (Bardet-Biedl syndrome 10)
- CAND1 (cullin associated and neddylation dissociated 1)
- CANX (calnexin)
- CAPRIN1 (cell cycle associated protein 1)
- CDC27 (cell division cycle 27)
- CHM (CHM Rab escort protein)
- CLTC (clathrin heavy chain)
- CNOT6 (CCR4-NOT transcription complex subunit 6)
- COPB1 (coat protein complex I subunit beta 1)
- COPS2 (COP9 signalosome subunit 2)
- CSNK1G3 (casein kinase 1 gamma 3)
- CUL4B (cullin 4B)
- DDX3X (DEAD-box helicase 3 X-linked)
- DHX29 (DExH-box helicase 29)
- DHX40 (DEAH-box helicase 40)
- DHX9 (DExH-box helicase 9)
- DPY19L1 (dpy-19 like C-mannosyltransferase 1)
- EIF2S3 (eukaryotic translation initiation factor 2 subunit gamma)
- EIF4G2 (eukaryotic translation initiation factor 4 gamma 2)
- EPRS1 (glutamyl-prolyl-tRNA synthetase 1)
- ETAA1 (ETAA1 activator of ATR kinase)
- EXOC5 (exocyst complex component 5)
- FAM199X (family with sequence similarity 199, X-linked)
- FKTN (fukutin)
- FMR1 (fragile X messenger ribonucleoprotein 1)
- GABPA (GA binding protein transcription factor subunit alpha)
- GTF2A1 (general transcription factor IIA subunit 1)
- HS2ST1 (heparan sulfate 2-O-sulfotransferase 1)
- HSPA13 (heat shock protein family A (Hsp70) member 13)
- IPO7 (importin 7)
- IPO8 (importin 8)
- KPNB1 (karyopherin subunit beta 1)
- LMAN1 (lectin, mannose binding 1)
- LYSMD3 (LysM domain containing 3)
- MANEA (mannosidase endo-alpha)
- MATR3 (matrin 3)
- MED14 (mediator complex subunit 14)
- MIB1 (MIB E3 ubiquitin protein ligase 1)
- MMGT1 (membrane magnesium transporter 1)
- MTPN (myotrophin)
- OPA1 (OPA1 mitochondrial dynamin like GTPase)
- OSBPL8 (oxysterol binding protein like 8)
- PAPOLA (poly(A) polymerase alpha)
- PDS5A (PDS5 cohesin associated factor A)
- PIGK (phosphatidylinositol glycan anchor biosynthesis class K)
- PKN2 (protein kinase N2)
- POLR2B (RNA polymerase II subunit B)
- POT1 (protection of telomeres 1)
- PRRC1 (proline rich coiled-coil 1)
- QSER1 (glutamine and serine rich 1)
- RALGAPB (Ral GTPase activating protein non-catalytic subunit beta)
- RBM27 (RNA binding motif protein 27)
- RC3H2 (ring finger and CCCH-type domains 2)
- RIMOC1 (RAB7A interacting MON1-CCZ1 complex subunit 1)
- RLIM (ring finger protein, LIM domain interacting)
- SCAMP1 (secretory carrier membrane protein 1)
- SCYL2 (SCY1 like pseudokinase 2)
- SEC23A (SEC23 homolog A, COPII component)
- SEC24A (SEC24 homolog A, COPII component)
- SEPTIN2 (septin 2)
- SKIC3 (SKI3 subunit of superkiller complex)
- SMARCA5 (SNF2 related chromatin remodeling ATPase 5)
- SMARCAD1 (SNF2 related chromatin remodeling ATPase with DExD box 1)
- STAG1 (STAG1 cohesin complex component)
- STT3B (STT3 oligosaccharyltransferase complex catalytic subunit B)
- SUCO (SUN domain containing ossification factor)
- TASOR (transcription activation suppressor)
- TASOR2 (transcription activation suppressor family member 2)
- THOC2 (THO complex subunit 2)
- TM9SF3 (transmembrane 9 superfamily member 3)
- TMED7 (transmembrane p24 trafficking protein 7)
- TMTC3 (transmembrane O-mannosyltransferase targeting cadherins 3)
- TMX3 (thioredoxin related transmembrane protein 3)
- TNPO1 (transportin 1)
- TRIP12 (thyroid hormone receptor interactor 12)
- TWF1 (twinfilin actin binding protein 1)
- UBA6 (ubiquitin like modifier activating enzyme 6)
- UBQLN1 (ubiquilin 1)
- USO1 (USO1 vesicle transport factor)
- USP9X (ubiquitin specific peptidase 9 X-linked)
- VAMP7 (vesicle associated membrane protein 7)
- VIRMA (vir like m6A methyltransferase associated)
- VPS35 (VPS35 retromer complex component)
- WDR44 (WD repeat domain 44)
- XPO1 (exportin 1)
- XPOT (exportin for tRNA)
- ZBTB33 (zinc finger and BTB domain containing 33)
- ZBTB41 (zinc finger and BTB domain containing 41)
- ZC3H11A (zinc finger CCCH-type containing 11A)
- ZMYM1 (zinc finger MYM-type containing 1)
- ZMYM4 (zinc finger MYM-type containing 4)
- ZNF146 (zinc finger protein 146)
- ZNF449 (zinc finger protein 449)

Set: X-linked intellectual disability, Cabezas type ORPHA:85293
